Organism: Homo sapiens
Source: Enrichr library lncHUB lncRNA Co-Expression
Set type: genes whose expression correlates most with the named gene across public RNA-seq samples
Resource: https://amp.pharm.mssm.edu/lnchub/

Genes (100):
ABCD1, ACOT7, ADAM11, AMMECR1L, ARHGDIA, ATP10A, ATP6V0A1, ATP6V1B2, BSPH1, C10orf90, C1orf216, CAPG, CDK2, CDK5R1, CEP295NL, CFAP61, CHCHD6, CLCN7, CYB561A3, CYTH3, DSTYK, EMP3, FARP2, FMN1, GATAD2A,
GBA1, GLMP, GPR143, GPR19, GYPC, HPS4, ITPKB, KCNAB2, KRTAP19-1, L1CAM, LURAP1, LZTS1, MAD1L1, MAD2L1BP, MC1R, MFSD12, MGAT5B, MICAL1, MITF, MMP17, MYEF2, MYO5A, NAV2, OCA2, OR2C3,
PAEP, PAK3, PDXP, PKD1L1, PMEL, PRDM7, PRKD3, PSEN2, QPCT, RAB38, RANBP10, RENBP, RUNX3, SAMM50, SEMA6A, SLC1A4, SLC24A5, SLC38A8, SLC45A2, SLC6A17, SNCA, SOX10, SPATS1, STXBP1, TBC1D16,
TEKTIP1, TIMM50, TP53TG3, TP53TG3B, TP53TG3C, TP53TG3D, TP53TG3E, TP53TG3F, TRIM62, TRIM63, TRPM1, TRPV2, TSPAN10, TTYH2, TTYH3, TYR, UAP1L1, UBAP1L, UCN2, VAT1, VPS18, VPS33B, WIPI1, ZNF749, ZSCAN22

Gene set: LINC02248
